# TG(16:0/20:4(5Z,8Z,11Z,14Z)/20:5(5Z,8Z,11Z,14Z,17Z))

Organism: Homo sapiens
Source: Harmonizome dataset HMDB Metabolites of Enzymes
Set type: metabolite
Association: protein-metabolite associations by manual literature curation
Measurement: association by literature curation

Genes (34):
APOE, P4HB, MTTP, PNLIP, APOC3, MGLL, LIPE, LPL, MOGAT1, CPT1B, PLB1, CES1, DGAT2, LIPF, CEL, CETP, APOA5, DGAT1, PNLIPRP1, PNPLA3, CPT2, PNLIPRP2, CD36, LIPC, CPT1A,
SLC27A1, PNPLA4, APOA4, APOB, APOA1, LIPA, MOGAT2, MOGAT3, LIPG

Link: http://www.hmdb.ca/metabolites/HMDB44385
